# glucan 1,3-alpha-glucosidase activity

Organism: Homo sapiens
Source: Gene Ontology annotations
Aspect: molecular function
Evidence codes: IBA biological aspect of ancestor; IDA direct assay; IEA electronic annotation

Catalysis of the hydrolysis of terminal (1->3)-alpha-D-glucosidic links in 1,3-alpha-D-glucans.

Genes annotated directly (1):
- GANAB (glucosidase II alpha subunit): enables, IDA PMID:10929008; IBA; IEA

Complexes and other annotated entities (1):
- Glucosidase II complex: enables, IDA PMID:10929008

Identifier: GO:0033919
Parent terms: is a alpha-glucosidase activity
